angle-closure glaucoma
Danio rerio, Alliance of Genome Resources disease annotations

A glaucoma characterized by closure of the anterior chamber angle such that aqueous outflow is blocked and the intraocular pressure becomes inappropriately elevated leading to optic nerve damage and visual field loss. Angle-closure glaucoma has symptom progressive peripheral vision loss, decreased vision, and pain, redness, and headache in acute cases. Angle closure glaucoma can be caused by anatomically narrow angle, injury to the trabecular meshwork, and injuries to the anterior chamber, such as neovascularization and uveitis.

Identifier: DOID:13550
Synonyms: ACG - angle-closure glaucoma; angle closure glaucomas; closed-angle glaucoma; Narrow-Angle Glaucoma; Narrow-Angle Glaucomas; narrow cleft glaucoma
Parent terms: is a glaucoma
Child terms with annotated genes: primary angle-closure glaucoma (5)
Evidence codes: IEA electronic annotation

Associated genes (14):
- apoeb (apolipoprotein Eb): implicated via orthology, IEA based on APOE (Hsa)
- gstm.2 (glutathione S-transferase mu tandem duplicate 2): implicated via orthology, IEA based on GSTM1 (Hsa)
- gstm.1 (glutathione S-transferase mu, tandem duplicate 1): implicated via orthology, IEA based on GSTM1 (Hsa)
- mthfr (methylenetetrahydrofolate reductase (NAD(P)H)): implicated via orthology, IEA based on MTHFR (Hsa)
- hgfa (hepatocyte growth factor a): implicated via orthology, IEA based on HGF (Hsa)
- mmp9 (matrix metallopeptidase 9): implicated via orthology, IEA based on MMP9 (Hsa)
- apoea (apolipoprotein Ea): implicated via orthology, IEA based on APOE (Hsa)
- edn1 (endothelin 1): marker via orthology, IEA based on EDN1 (Hsa)
- tfap2b (transcription factor AP-2 beta): implicated via orthology, IEA based on Tfap2b (Mmu)
- loxl1 (lysyl oxidase like 1): implicated via orthology, IEA based on LOXL1 (Hsa)
- muc5d (mucin 5d): marker via orthology, IEA based on MUC5AC (Hsa)
- hgfb (hepatocyte growth factor b): implicated via orthology, IEA based on HGF (Hsa)
- cat (catalase): implicated via orthology, IEA based on CAT (Hsa)
- prss56 (serine protease 56): implicated via orthology, IEA based on Prss56 (Mmu)

Further genes annotated to more specific terms (5):
acvr1l, anapc2, col18a1a, col18a1b, myrf
